Organism: Mus musculus
Source: Gene Ontology annotations
Aspect: molecular function
Evidence codes: IEA electronic annotation; IMP mutant phenotype; ISO sequence orthology; ISS sequence or structural similarity

Genes annotated directly (3):
- Abcc1 (ATP-binding cassette, sub-family C member 1): enables, IMP (part of cobalamin transport; occurs in enterocyte; occurs in basal plasma membrane; has target start location cytosol; has target end location extracellular region) PMID:19897579; ISO
- Abcd4 (ATP-binding cassette, sub-family D member 4): enables, IEA; ISS; ISO; ISO (part of cobalamin transport; has target start location lysosomal lumen; has target end location cytosol) PMID:33845046
- Lmbrd1 (LMBR1 domain containing 1): enables, IEA

GO term: ABC-type vitamin B12 transporter activity
Enables the transfer of a solute or solutes from one side of a membrane to the other according to the reaction: vitamin B12(out) + ATP + H2O = ADP + an vitamin B12(in) + H+ + phosphate. Vitamin B12 is alkylcob(III)alamin.
Identifier: GO:0015420
Synonyms: ATP-dependent vitamin B12 transmembrane transporter activity; ATPase-coupled cobalamin transmembrane transporter activity; cobalamin ABC transporter; vitamin B12 ABC transporter activity
Parent terms: is a vitamin transmembrane transporter activity; is a ABC-type transporter activity
